microRNA: mmu-miR-7117-5p
Species: Mus musculus
Database: DIANA-TarBase v9

Targets supported by HITS-CLIP (8):
Ccnd1 Ccne2 Eif3l Gne Gpsm2 Itsn2 Lgals1 Mast2
